# m-AAA complex

Organism: Xenopus laevis
Source: Gene Ontology annotations
Aspect: cellular component
Evidence codes: IEA electronic annotation

Protease complex of the mitochondrial inner membrane that is involved in mitochondrial protein turnover and in processing of proteins imported into mitochondria.

Genes annotated directly (2):
- afg3l2.L (AFG3-like AAA ATPase 2 L homeolog): part of, IEA
- afg3l1.S (AFG3-like AAA ATPase 1 S homeolog): part of, IEA

Identifier: GO:0005745
Parent terms: is a inner mitochondrial membrane protein complex; is a peptidase complex
